GO term: positive regulation of B cell proliferation
Species: Rattus norvegicus
Database: Gene Ontology annotations
Description: Any process that activates or increases the rate or extent of B cell proliferation.
Identifier: GO:0030890
Synonyms: positive regulation of B lymphocyte proliferation; positive regulation of B-cell proliferation; positive regulation of B-lymphocyte proliferation; up regulation of B cell proliferation; up-regulation of B cell proliferation; upregulation of B cell proliferation
Parent terms: is a regulation of B cell proliferation; is a positive regulation of lymphocyte proliferation; is a positive regulation of B cell activation
Regulates: positively regulates B cell proliferation
Aspect: biological process
Evidence codes: IBA biological aspect of ancestor; IDA direct assay; IEA electronic annotation; IMP mutant phenotype; ISO sequence orthology; ISS sequence or structural similarity

Genes annotated directly (17):
- Btk (Bruton tyrosine kinase): involved in, IMP PMID:28352114
- Cd320 (CD320 molecule): involved in, ISS; ISO
- Cd38 (CD38 molecule): acts upstream of or within, ISO | involved in, IBA; IEA; ISO
- Cd40lg (CD40 ligand): involved in, IDA PMID:18384807
- Gpr183 (G protein-coupled receptor 183): involved in, ISS; IBA; ISO
- Il13 (interleukin 13): involved in, IDA PMID:10331006; IDA PMID:11573960
- Il13ra1 (interleukin 13 receptor subunit alpha 1): involved in, IDA PMID:11573960
- Il5 (interleukin 5): involved in, IDA PMID:10529595
- Il7 (interleukin 7): acts upstream of or within, ISO | involved in, ISS
- Mef2c (myocyte enhancer factor 2C): involved in, ISS; ISO
- Prlr (prolactin receptor): involved in, IMP PMID:8650199; IMP PMID:9447986
- Ptprc (protein tyrosine phosphatase, receptor type, C): acts upstream of or within, ISO | involved in, IEA; ISO
- Sash3 (SAM and SH3 domain containing 3): acts upstream of or within, ISO | involved in, IBA
- Tfrc (transferrin receptor): involved in, ISS; ISO
- Tnfrsf13c (TNF receptor superfamily member 13C): acts upstream of or within, ISO | involved in, IBA
- Tnfsf13 (TNF superfamily member 13): involved in, IBA
- Tnfsf13b (TNF superfamily member 13b): acts upstream of or within, ISO | involved in, IBA; IEA; ISO

Genes annotated directly: involved in, ISO (11):
- Bcl2 (BCL2, apoptosis regulator)
- Bmi1 (BMI1 proto-oncogene, polycomb ring finger)
- Cd74 (CD74 molecule)
- Cd81 (Cd81 molecule)
- Clcf1 (cardiotrophin-like cytokine factor 1)
- Mif (macrophage migration inhibitory factor)
- Nckap1l (NCK associated protein 1 like)
- Tcf3 (transcription factor 3)
- Tirap (TIR domain containing adaptor protein)
- Tnfrsf4 (TNF receptor superfamily member 4)
- Vav3 (vav guanine nucleotide exchange factor 3)

Genes annotated directly: acts upstream of or within, ISO (15):
- Ada (adenosine deaminase)
- Atad5 (ATPase family, AAA domain containing 5)
- Bcl6 (BCL6, transcription repressor)
- Card11 (caspase recruitment domain family, member 11)
- Cd40 (CD40 molecule)
- Cdkn1a (cyclin-dependent kinase inhibitor 1A)
- Chrnb2 (cholinergic receptor nicotinic beta 2 subunit)
- Il2 (interleukin 2)
- Il21 (interleukin 21)
- Il4 (interleukin 4)
- Peli1 (pellino E3 ubiquitin protein ligase 1)
- Slc39a10 (solute carrier family 39 member 10)
- Ticam1 (TIR domain containing adaptor molecule 1)
- Tlr4 (toll-like receptor 4)
- Wnt3a (Wnt family member 3A)

Genes annotated directly: involved in, IEA; ISO (5):
- Tlr9 (toll-like receptor 9)
- Irs2 (insulin receptor substrate 2)
- Nfatc2 (nuclear factor of activated T-cells 2)
- Ephb2 (Eph receptor B2)
- Tnfsf4 (TNF superfamily member 4)
